Organism: Homo sapiens
Source: ChEA3 tissue library, osteoblast
Content: genes co-expressed with the factor in samples of this tissue

Co-expressed genes (300):
ABCA7, CSPG4P10, MTRNR2L8, MTRNR2L6, SLC26A1, HOXA6, BMS1P22, IRF2BP2, HPS4, GPR18, CFI, MTRNR2L1, DYNC2H1, KATNBL1P2, RP11-2J18.1, RHOBTB3, SPATA31G1, FMO3, TAS1R3, OMG, KANSL1L, AP000769.1, IL7, EVC2, HSPD1P11,
TRPS1, ANKRD28, ZBTB20, STON2, PPP1R17, PMS2P3, CATSPERT, MLH3, LRBA, RPL31P20, SWT1, ACSM5, RTL1, AC016549.1, H2AC15, SRMP2, KCNK15, ANKRD36B, SNX2P2, RPL36AP48, CTD-2375G15.1, SZT2, RP11-5N19.3, DPYSL2, COX6CP14,
KCNJ13, MTRNR2L10, CTB-20D2.1, RP11-170N16.2, SMG1P1, IPO8P1, SELENOP, MTRNR2L13, SFRP4, TCP11L2, RPL3P6, ABCA6, PRR13P1, FZD5, MRPL37P1, INPP5B, UBE2FP2, RAB37, LINGO3, RP11-680G24.4, AC003989.3, KLHL24, RP11-801G16.2, HLA-DPB2, RP4-777G9.1,
HLA-Z, UHRF2P1, RP11-410C4.2, HSBP1P1, LONRF2P1, ELOBP4, H4C4, CTD-2008O4.1, RP11-272L13.4, ENOSF1, RP11-19G24.2, AC005086.3, RP11-277I20.2, EVI2A, METTL21EP, TAS2R9, RP11-81B10.2, TBL1XR1, RP11-420B22.2, APOBEC4, AC004945.1, PHB1P2, CHCHD4P5, ATP8A2P2, ZNF460,
NEK10, NFU1P2, RP11-162A12.3, TRAPPC2P2, RP11-3K24.3, OR7E2P, RP11-157K17.5, DST, TBCAP2, RP11-176H8.1, SLC25A47P1, GPR22, FAM204CP, RP11-687F6.4, H4C5, RP11-322D14.1, RPL12P20, CDHR5, RP11-666A8.11, CSPG4P11, RPS3AP42, EML2, AP000857.2, CTB-159G17.4, B3GAT1,
LSM1P1, ENO1P3, RIMBP3C, ANKRD36, TMEM14EP, H4C2, MAGI2, H2AC21, OR3D1P, RPS26P5, SHOC1, MTRNR2L12, AC083875.2, ESR1, H2AC20, RPL17P17, RP1-102G20.4, RP11-397P13.6, ETF1P2, KRT18P12, OR7E13P, RP11-274J7.3, TNPO1P1, HSPE1P13, ANKRD36C,
PLCG2, FRRS1, RP11-8L18.3, GPR137C, RP13-461N9.2, RP11-108A14.2, SNRPGP18, ALPK1, RP11-21M7.2, CCN5, TRIM17, TAS2R46, MARK2P8, RYKP1, RALGAPA1P1, H1-5, INSR, DNAH1, DUXAP9, CEP192, AL358113.1, H2AC4, NBAS, ILF2P1, RPS16P5,
ZNF442, SMG1P3, AP004289.2, AIMP1P1, RP11-767L7.2, AMFR, DNAJC19P8, AC093084.1, CCDC7, EIF4E2P1, RP1-34B20.21, H4C6, POLM, SPATA13, USH2A, POU5F1P5, MTRNR2L3, RPL18P10, TRAJ5, RAB5CP1, LRP2BP, RPL36AP41, UNC5C, AC007327.6, H4C16,
PCDHGB8P, SLC2A3P2, RPL7P52, AC074375.1, RNF213, RP11-673D15.7, GGNBP1, CEP295NL, TNFRSF19, RP11-393I2.2, RP11-317B17.4, H1-4, RP3-453I5.2, EFCAB13, RP11-829H16.5, H2BC3, STK17B, DIP2C-AS1, ANKRD10, PTPRS, AC005042.2, BLID, EPN3, PCNAP1, ZC3HAV1L,
RP11-272L13.2, H2BC13, AP000925.2, SMIM5, MICOS10P3, C19orf67, DAOA, CTD-2342N23.2, RP11-211A18.1, RP11-631M6.3, TAS2R30, RSU1P3, RPS20P20, KCND2, H2BC10, GS1-115G20.2, MKRN5P, SUMO2P14, RP1-27C22.1, TATDN1P1, TTC34, BICC1, RP11-144O23.22, DDO, PNPT1P1,
ZNF141, CCDC171, RP11-16E23.4, NDUFA9P1, GCSAML, GAPDHP39, ANAPC10P1, PCDHGB9P, AC069213.4, RP11-307N16.6, PSMD10P1, SLC16A4, DNAH7, RP11-329J18.4, NIP7P3, ZNF415P1, SLCO4C1, VPS13C, RP11-532F6.2, H2BC4, RP11-225N10.3, CTD-2381F24.1, MTCYBP32, COX6CP15, PTEN,
RP11-430H12.2, CDK13, KRT18P31, TIAM2, H2AC7, NXNL2, RPL26P9, RP11-44D5.1, ATP1B1P1, CREBRF, PDE1A, ATM, LARP4P, ANKRD30BL, SERINC5, RP11-201O14.1, FBXW7, PRDX2P3, TIGD1, RP11-795J1.2, RP11-403I13.9, RP11-351O1.4, LGR6, UBE2D3P3, AC004076.9

Transcription factor: SREBF1 (sterol regulatory element binding transcription factor 1)
